# Jensen syndrome

Organism: Homo sapiens
Source: Enrichr library Rare Diseases GeneRIF Gene Lists
Set type: genes associated with a disease
Resource: https://www.ncbi.nlm.nih.gov/gene/about-generif

Genes (94):
ABCA1, AGER, APOE, APOH, ARF1, AVPR2, BMP7, BRCA1, BRCA2, CBS, CD36, CDA, COL5A1, COMT, CTNNA3, DNMT3A, DSP, F2RL1, FBN1, FKBP5, FLCN, FUS, GAB2, GABRA3, GATA1,
GJB2, GJB6, GMPPB, GRIN1, GRPR, HSD11B1, HTR3A, IGF1, IGF1R, IGFBP4, IL7R, IMMP2L, KCNH2, KCNJ2, KCNQ1, KITLG, LIPC, LMNA, LTBP1, MAP2K5, MASP1, MASP2, MECP2, MIR330, MLH1,
MSTN, MTOR, NFKB1, NFYA, NOS1AP, NR2E1, OFD1, PAX2, PLG, PPARG, PQBP1, PTGS2, PTPRC, PTPRD, RAC1, RANGRF, RYR2, SCN1B, SCN5A, SCNN1A, SCNN1G, SCTR, SERPINF2, SHOX, SLC16A2,
SLC4A3, SMAD4, SOX9, SP1, TARDBP, TCEA1, TGFB1, TGFBR3, THOC2, TMEM237, TNNI3, TRIP10, TSC1, TSC2, UBE3A, USH2A, WASF1, WFS1, ZBTB20
